Organism: Homo sapiens
Source: miEAA, GO Annotations indirect mature

microRNAs (71):
- hsa-miR-8082
- hsa-miR-7110-3p
- hsa-miR-335-5p
- hsa-miR-302e
- hsa-miR-526b-3p
- hsa-miR-3940-5p
- hsa-miR-4772-3p
- hsa-miR-2861
- hsa-miR-939-3p
- hsa-miR-661
- hsa-miR-20b-5p
- hsa-miR-302c-3p
- hsa-miR-7151-3p
- hsa-miR-23b-5p
- hsa-miR-6506-5p
- hsa-miR-150-5p
- hsa-miR-6817-3p
- hsa-miR-4438
- hsa-miR-6778-3p
- hsa-miR-302d-3p
- hsa-miR-4534
- hsa-miR-520c-3p
- hsa-miR-4309
- hsa-miR-6873-3p
- hsa-miR-6088
- hsa-miR-520b-3p
- hsa-miR-3198
- hsa-miR-8055
- hsa-miR-143-3p
- hsa-miR-6894-3p
- hsa-miR-1304-3p
- hsa-miR-619-5p
- hsa-miR-6807-5p
- hsa-miR-5001-3p
- hsa-miR-6750-3p
- hsa-miR-6890-3p
- hsa-miR-3680-5p
- hsa-miR-5089-5p
- hsa-miR-520e-3p
- hsa-miR-6747-3p
- hsa-miR-512-3p
- hsa-miR-4507
- hsa-miR-6895-3p
- hsa-miR-6504-3p
- hsa-miR-106a-5p
- hsa-miR-520g-3p
- hsa-miR-302a-3p
- hsa-miR-6839-3p
- hsa-miR-17-5p
- hsa-miR-4708-5p
- hsa-miR-106b-5p
- hsa-miR-373-3p
- hsa-miR-129-5p
- hsa-miR-4770
- hsa-miR-5589-5p
- hsa-miR-93-5p
- hsa-miR-372-3p
- hsa-miR-23a-5p
- hsa-miR-519d-3p
- hsa-miR-520d-3p
- hsa-miR-20a-5p
- hsa-miR-6514-5p
- hsa-miR-302b-3p
- hsa-miR-520h
- hsa-miR-3116
- hsa-miR-186-3p
- hsa-miR-4731-5p
- hsa-miR-1289
- hsa-miR-4763-5p
- hsa-miR-520a-3p
- hsa-miR-4294

microRNA set: brush border assembly (GO:1904970)
